Organism: Sus scrofa
Source: Gene Ontology annotations
Aspect: cellular component
Evidence codes: IBA biological aspect of ancestor; IEA electronic annotation

Genes annotated directly (2):
- SLC9A5 (solute carrier family 9 member A5): located in, IEA
- PALM (paralemmin): is active in, IBA

Further genes annotated to more specific terms (87):
- ABHD17A (abhydrolase domain containing 17A, depalmitoylase)
- ABHD17B (abhydrolase domain containing 17B, depalmitoylase)
- ABHD17C (abhydrolase domain containing 17C, depalmitoylase)
- ABR (ABR activator of RhoGEF and GTPase)
- ADGRB1 (adhesion G protein-coupled receptor B1)
- ADORA1 (adenosine A1 receptor)
- AKAP5 (A-kinase anchoring protein 5)
- APBA1 (amyloid beta precursor protein binding family A member 1)
- APBA2 (amyloid beta precursor protein binding family A member 2)
- APBA3 (amyloid beta precursor protein binding family A member 3)
- APP (amyloid beta precursor protein)
- ARC (activity regulated cytoskeleton associated protein)
- ARF4 (ADP ribosylation factor 4)
- ARHGAP44 (Rho GTPase activating protein 44)
- ATP6AP2 (ATPase H+ transporting accessory protein 2)
- BCR (BCR activator of RhoGEF and GTPase)
- CAMK2A (calcium/calmodulin dependent protein kinase II alpha)
- CD3E (CD3 epsilon subunit of T-cell receptor complex)
- CLCN2 (chloride voltage-gated channel 2)
- CTTN (cortactin)
- CTTNBP2 (cortactin binding protein 2)
- DAGLA (diacylglycerol lipase alpha)
- DGKI (diacylglycerol kinase iota)
- DOCK10 (dedicator of cytokinesis 10)
- DRD1 (dopamine receptor D1)
- DRD5 (dopamine receptor D5)
- FARP1 (FERM, ARH/RhoGEF and pleckstrin domain protein 1)
- FMR1 (Fragile X messenger ribonucleoprotein 1)
- FRMPD4 (FERM and PDZ domain containing 4)
- FXR1 (FMR1 autosomal homolog 1)
- GABRA1 (gamma-aminobutyric acid type A receptor subunit alpha1)
- GABRB3 (gamma-aminobutyric acid type A receptor subunit beta3)
- GIPC1 (GIPC PDZ domain containing family member 1)
- GPER1 (G protein-coupled estrogen receptor 1)
- GPHN (gephyrin)
- GPM6A (glycoprotein M6A)
- GRIA1 (glutamate ionotropic receptor AMPA type subunit 1)
- GRIA3 (glutamate ionotropic receptor AMPA type subunit 3)
- GRIA4 (glutamate ionotropic receptor AMPA type subunit 4)
- GRID1 (glutamate ionotropic receptor delta type subunit 1)
- GRID2 (glutamate ionotropic receptor delta type subunit 2)
- GRIN2A (glutamate ionotropic receptor NMDA type subunit 2A)
- GRM3 (glutamate metabotropic receptor 3)
- HOMER1 (homer scaffold protein 1)
- ICAM5 (intercellular adhesion molecule 5)
- ITGB1 (integrin subunit beta 1)
- KCNA4 (potassium voltage-gated channel subfamily A member 4)
- KCND1 (potassium voltage-gated channel subfamily D member 1)
- KCND2 (potassium voltage-gated channel subfamily D member 2)
- KCNN2 (potassium calcium-activated channel subfamily N member 2)
- LZTS1 (leucine zipper tumor suppressor 1)
- LZTS3 (leucine zipper tumor suppressor family member 3)
- MPP2 (MAGUK p55 scaffold protein 2)
- NEURL1 (neuralized E3 ubiquitin protein ligase 1)
- NGFR (nerve growth factor receptor)
- NOS1 (nitric oxide synthase 1)
- NR1D1 (nuclear receptor subfamily 1 group D member 1)
- NR1D2 (nuclear receptor subfamily 1 group D member 2)
- NTRK2 (neurotrophic receptor tyrosine kinase 2)
- OPHN1 (oligophrenin 1)
- PALMD (palmdelphin)
- PDLIM4 (PDZ and LIM domain 4)
- PPFIA2 (PTPRF interacting protein alpha 2)
- PPP3CA (protein phosphatase 3 catalytic subunit alpha)
- PRKAR2B (protein kinase cAMP-dependent type II regulatory subunit beta)
- PSD (pleckstrin and Sec7 domain containing)
- PTCHD1 (patched domain containing 1)
- PTEN (phosphatase and tensin homolog)
- PTPRO (protein tyrosine phosphatase receptor type O)
- RGS14 (regulator of G protein signaling 14)
- RHOA (ras homolog family member A)
- RPH3A (rabphilin 3A)
- SEZ6 (seizure related 6 homolog)
- SHANK1 (SH3 and multiple ankyrin repeat domains 1)
- SHISA7 (shisa family member 7)
- SHISA8 (shisa family member 8)
- SHISA9 (shisa family member 9)
- SLC9A6 (solute carrier family 9 member A6)
- SORCS2 (sortilin related VPS10 domain containing receptor 2)
- SRGAP2 (SLIT-ROBO Rho GTPase activating protein 2)
- STRN (striatin)
- STX4 (syntaxin 4)
- SYNDIG1 (synapse differentiation inducing 1)
- TANC2 (tetratricopeptide repeat, ankyrin repeat and coiled-coil containing 2)
- TENM2 (teneurin transmembrane protein 2)
- TRPV1 (transient receptor potential cation channel subfamily V member 1)
- ZNF804A (zinc finger protein 804A)

GO term: neuron spine
A small membranous protrusion, often ending in a bulbous head and attached to the neuron by a narrow stalk or neck.
Identifier: GO:0044309
Parent terms: is a neuron projection
Child terms with annotated genes: dendritic spine (87); axonal spine (1)
